# oleoyl-CoA ligase activity

Organism: Mus musculus
Source: Gene Ontology annotations
Aspect: molecular function
Evidence codes: IBA biological aspect of ancestor; IDA direct assay; IEA electronic annotation; IMP mutant phenotype; ISO sequence orthology; ISS sequence or structural similarity

Catalysis of the reaction: ATP + oleic acid + CoA = AMP + diphosphate + oleoyl-CoA.

Genes annotated directly (4):
- Slc27a4 (solute carrier family 27 (fatty acid transporter), member 4): enables, IDA (occurs in muscle cell) PMID:21750264; IMP (part of adipocyte) PMID:23024797; IBA; IEA; 1 more
- Acsl5 (acyl-CoA synthetase long-chain family member 5): enables, ISS; IEA; ISO
- Slc27a1 (solute carrier family 27 (fatty acid transporter), member 1): enables, IMP (part of adipocyte) PMID:23024797; IBA; IEA
- Acsl1 (acyl-CoA synthetase long-chain family member 1): enables, ISO

Identifier: GO:0090434
Synonyms: oleoyl-CoA synthetase activity
Parent terms: is a long-chain fatty acid-CoA ligase activity
